microRNA set: KPNA3-IT1
Species: Homo sapiens
Database: miEAA, NPInter mature

microRNAs (1):
- hsa-miR-106a-3p
